Organism: Sus scrofa
Source: Gene Ontology annotations
Aspect: cellular component
Evidence codes: IBA biological aspect of ancestor; IEA electronic annotation

Genes annotated directly (1):
- DR1 (down-regulator of transcription 1): part of, IEA; IBA

GO term: negative cofactor 2 complex
A heterodimeric protein complex that can stably associate with TATA-binding protein on promoters, thereby preventing the assembly of transcription factors TFIIA and TFIIB and leading to repression of RNA polymerase II transcription. The two subunits, NC2alpha (Drap1) and NC2beta (Dr1), dimerize through histone fold domains of the H2A/H2B type present in the amino termini.
Identifier: GO:0017054
Parent terms: is a RNA polymerase II transcription repressor complex
